microRNA set: Foxr1
Species: Mus musculus
Database: miEAA, miRTarBase mature

microRNAs (4):
mmu-miR-1933-3p mmu-miR-3066-5p mmu-miR-434-3p mmu-miR-453
